Organism: Mus musculus
Source: MSigDB 2026.2.Mm, Mammalian Phenotype Ontology

Members (12):
Ccl3 Igdcc4 Olah Tlr4 Lsm3 Ticam1 Ncr1 Wfdc1 Ncf1 Havcr2 Tmprss2 Padi4

Set: MP_DECREASED_SUSCEPTIBILITY_TO_ORTHOMYXOVIRIDAE_INFECTION
decrease in the likelihood that an organism will develop ill effects from infection with a Orthomyxoviridae virus or from components of or toxins produced by a Orthomyxoviridae virus
Exact source: MP:0020947
